Organism: Gallus gallus
Source: miEAA, miRBase Seed family mature

microRNAs (2):
- gga-miR-12285-5p
- gga-miR-3537

microRNA set: UGAGUGC
